microRNA set: response to electrical stimulus involved in regulation of muscle adaptation
Species: Homo sapiens
Database: miEAA, miRPathDB GO Biological process mature

microRNAs (1):
hsa-miR-23a-3p
